# telomerase RNA localization

Organism: Homo sapiens
Source: Harmonizome dataset GO Biological Process Annotations 2025
Set type: biological process
Association: gene-biological process associations from curated gene annotations
Measurement: association by literature curation

Genes (7):
- NAF1 (nuclear assembly factor 1 ribonucleoprotein)
- NHP2 (NHP2 ribonucleoprotein)
- NOP10 (NOP10 ribonucleoprotein)
- RUVBL1 (RuvB like AAA ATPase 1)
- RUVBL2 (RuvB like AAA ATPase 2)
- SHQ1 (SHQ1, H/ACA ribonucleoprotein assembly factor)
- WRAP53 (WD repeat containing antisense to TP53)

Link: http://amigo.geneontology.org/amigo/term/GO:0090672
